Organism: Homo sapiens
Source: Enrichr library Cancer Cell Line Encyclopedia
Set type: genes highly expressed in a cancer cell line relative to other lines
Resource: https://portals.broadinstitute.org/ccle/home

Genes (141):
HRH4, CPN1, LOC100506104, SHROOM4, SUSD5, ROPN1, FMN2, B4GALT6, CHRNA6, CA14, FGFBP2, LRP2, AMMECR1L, HSPA6, CFAP95, PSMB4, HTN1, PMEL, SHC4, DMRT2, HEY2, CAPN3, SFRP1, EDNRB, HPS5,
FAM167B, TRPM1, GPR155, EXTL1, PTCHD4, DIPK1C, MOSMO, A2M, EDA2R, SLC26A2, RXRG, GOLGA7B, HCCAT5, MOG, PLA2G7, MUC7, LGI3, CNDP1, TAS2R16, ANO3, SLC25A44, TMEM169, S100A1, RSPH9, TOR1AIP2,
TKTL1, LOC285000, CNTN6, SHROOM2, PLA2G6, NELL1, PLP1, LINC00052, KDR, TMEM67, RLBP1, ABL2, CSPG4, OR5K1, APOD, LOC100506351, RRH, INSC, NPL, HLA-DQA1, METTL13, MMP8, PRSS33, CTAG2, IL24,
LOC340037, LINC03122, BFAR, SLC23A2, FABP7, CLASP1, TRIM51, SOX8, EGR3, TFAP2E, PYGB, FLJ41484, TBC1D7, EN2, SNRPB2, GAPDHS, LOC100506063, ART3, SAP25, SORCS1, MIMS1, WNK4, OLIG1, PRIMA1, TRPV4,
IFT81, ACAN, ACP5, INPP5F, CERT1, COL22A1, SALL1, EMX2OS, SLC18A1, CSF2RA, S100B, ST8SIA1, EMX2, SLAMF9, BFSP1, LINC00326, SERPINA3, LINC00518, SHISAL1, FOXR2, XYLB, ADAM5, DCT, PMP2, LYST,
TF, IGSF11, PI15, SLC35F1, MPZ, FMN1, EPHA3, MYL10, LOC121952, B3GNT7, RNMT, LINC01561, SOX6, GYG2, AEN, C10orf90

Gene list: WM88 SKIN
